Organism: Rattus norvegicus
Source: Rat Genome Database disease ontology annotations
Evidence codes: ISO sequence orthology

Genes annotated directly (1):
- Clcn5 (Cl-/H+ antiporter 5): ISO from CTD; ISO from OMIM; ISO from ClinVar PMID:10469281

Disease: X-linked nephrolithiasis type I
A renal tubular transport disease characterized by proximal renal tubular reabsorptive failure, hypercalciuria, nephrolithiasis, and renal insufficiency with absence of rickets that has material basis in hemizygous or homozygous mutation in the CLCN5 gene on chromosome Xp11.23.
Identifier: DOID:0111798
Synonyms: Nephrolithiasis 1; NEPHROLITHIASIS, X-LINKED RECESSIVE; Nephrolithiasis, X-Linked Recessive, Type 1; NPHL1; Urolithiasis, X-Linked Recessive, Type 1; X-linked nephrolithiasis with renal failure
Parent terms: is a X-linked recessive disease; is a calcium oxalate nephrolithiasis; is a kidney failure; is a renal tubular transport disease
